Organism: Macaca mulatta
Source: Gene Ontology annotations
Aspect: molecular function
Evidence codes: IBA biological aspect of ancestor; IEA electronic annotation

Genes annotated directly (2):
- FPGS (folylpolyglutamate synthase): enables, IEA
- GHDC (GH3 domain containing): enables, IBA

Further genes annotated to more specific terms (22):
- TTL (tubulin tyrosine ligase)
- GCLM (glutamate-cysteine ligase modifier subunit)
- TTLL10 (tubulin tyrosine ligase like 10)
- TTLL1 (TTL family tubulin polyglutamylase complex subunit L1)
- POLR1B (RNA polymerase I subunit B)
- PAICS (phosphoribosylaminoimidazole carboxylase and phosphoribosylaminoimidazolesuccinocarboxamide synthase)
- TTLL2 (tubulin tyrosine ligase like 2)
- TTLL7 (tubulin tyrosine ligase like 7)
- GCLC (glutamate-cysteine ligase catalytic subunit)
- A0A5F7ZRZ3
- TTLL6 (tubulin tyrosine ligase like 6)
- TTLL5 (tubulin tyrosine ligase like 5)
- PPCS (phosphopantothenoylcysteine synthetase)
- TTLL4 (tubulin tyrosine ligase like 4)
- LOC100430938
- TTLL9 (tubulin tyrosine ligase like 9)
- TTLL11 (tubulin tyrosine ligase like 11)
- TTLL3 (tubulin tyrosine ligase like 3)
- GSS (glutathione synthetase)
- TPGS1 (tubulin polyglutamylase complex subunit 1)
- TTLL8 (tubulin tyrosine ligase like 8)
- CARNS1 (carnosine synthase 1)

GO term: acid-amino acid ligase activity
Catalysis of the ligation of an acid to an amino acid via a carbon-nitrogen bond, with the concomitant hydrolysis of the diphosphate bond in ATP or a similar triphosphate.
Identifier: GO:0016881
Synonyms: peptide synthase activity
Parent terms: is a ligase activity, forming carbon-nitrogen bonds
Child terms with annotated genes: tetrahydrofolylpolyglutamate synthase activity (1); glutamate-cysteine ligase activity (2); glutathione synthase activity (1); phosphopantothenate--cysteine ligase activity (1); phosphoribosylaminoimidazolesuccinocarboxamide synthase activity (2); tubulin-tyrosine ligase activity (2); carnosine synthase activity (1); protein-glycine ligase activity (3); protein-glutamic acid ligase activity (10); homocarnosine synthase activity (1)
